Organism: Mus musculus
Source: singleCellBase
Tissue: Lymph node

Markers, PMID 32732867 (8):
Esm1, Pgf, Pdgfb, Nid2, Angpt2, Apln, Vim, Mcam

Cell type: Progenitor cells, Lymph node
Subtypes: Capillary resident progenitors
Papers: A molecular map of murine lymph node blood vascular endothelium at single cell resolution
